# NAD-dependent protein biotinidase activity

Organism: Homo sapiens
Source: Gene Ontology annotations
Aspect: molecular function
Evidence codes: IDA direct assay; IEA electronic annotation

Catalysis of the reaction: H2O + N6-biotinyl-L-lysyl-[protein] + NAD+ = 2''-O-biotinyl-ADP-D-ribose + L-lysyl-[protein] + nicotinamide.

Genes annotated directly (1):
- SIRT4 (sirtuin 4): enables, IDA PMID:25525879; IEA

Identifier: GO:0106420
Parent terms: is a acyltransferase activity, transferring groups other than amino-acyl groups
